Organism: Homo sapiens
Source: Enrichr library DisGeNET
Set type: genes associated with a disease
Resource: https://www.disgenet.org

Genes (84):
- STAC3 (SH3 and cysteine rich domain 3)
- PLOD3 (procollagen-lysine,2-oxoglutarate 5-dioxygenase 3)
- CTBP1 (C-terminal binding protein 1)
- ROR2 (ROR family WNT receptor 2)
- MEF2C (myocyte enhancer factor 2C)
- HDAC4 (histone deacetylase 4)
- NIPBL (NIPBL cohesin loading factor)
- KCNH1 (potassium voltage-gated channel subfamily H member 1)
- PCLO (piccolo presynaptic cytomatrix protein)
- EBF3 (EBF transcription factor 3)
- MASP1 (MBL associated serine protease 1)
- RNU4ATAC (RNA, U4atac small nuclear)
- NXN (nucleoredoxin)
- HYMAI (hydatidiform mole associated and imprinted)
- HERC2 (HECT and RLD domain containing E3 ubiquitin protein ligase 2)
- EEF1A2 (eukaryotic translation elongation factor 1 alpha 2)
- HDAC8 (histone deacetylase 8)
- WNT5A (Wnt family member 5A)
- GK (glycerol kinase)
- FZD2 (frizzled class receptor 2)
- NELFA (negative elongation factor complex member A)
- NSD2 (nuclear receptor binding SET domain protein 2)
- SETD5 (SET domain containing 5)
- TWIST2 (twist family bHLH transcription factor 2)
- H19 (H19 imprinted maternally expressed transcript)
- CDH11 (cadherin 11)
- CPLX1 (complexin 1)
- PWRN1 (Prader-Willi region non-protein coding RNA 1)
- NPAP1 (nuclear pore associated protein 1)
- MKRN3 (makorin ring finger protein 3)
- ALX4 (ALX homeobox 4)
- POGZ (pogo transposable element derived with ZNF domain)
- KMT2A (lysine methyltransferase 2A)
- COLEC10 (collectin subfamily member 10)
- PACS1 (phosphofurin acidic cluster sorting protein 1)
- PIK3R1 (phosphoinositide-3-kinase regulatory subunit 1)
- RAB18 (RAB18, member RAS oncogene family)
- INS (insulin)
- EXT2 (exostosin glycosyltransferase 2)
- KAT6A (lysine acetyltransferase 6A)
- TRAPPC9 (trafficking protein particle complex subunit 9)
- FGFRL1 (fibroblast growth factor receptor like 1)
- PLAGL1 (PLAG1 like zinc finger 1)
- COLEC11 (collectin subfamily member 11)
- PDX1 (pancreatic and duodenal homeobox 1)
- ZFP57 (ZFP57 zinc finger protein)
- GCK (glucokinase)
- EIF2S3 (eukaryotic translation initiation factor 2 subunit gamma)
- PIGA (phosphatidylinositol glycan anchor biosynthesis class A)
- IGF2 (insulin like growth factor 2)
- SRCAP (Snf2 related CREBBP activator protein)
- SNORD116-1 (small nucleolar RNA, C/D box 116-1)
- HNRNPK (heterogeneous nuclear ribonucleoprotein K)
- AFF4 (ALF transcription elongation factor 4)
- FAT4 (FAT atypical cadherin 4)
- SMC1A (structural maintenance of chromosomes 1A)
- STAT3 (signal transducer and activator of transcription 3)
- NDN (necdin, MAGE family member)
- MBD5 (methyl-CpG binding domain protein 5)
- BRPF1 (bromodomain and PHD finger containing 1)
- BICD2 (BICD cargo adaptor 2)
- MAGEL2 (MAGE family member L2)
- LETM1 (leucine zipper and EF-hand containing transmembrane protein 1)
- NOTCH2 (notch receptor 2)
- SMC3 (structural maintenance of chromosomes 3)
- KCNJ11 (potassium inwardly rectifying channel subfamily J member 11)
- UBE2A (ubiquitin conjugating enzyme E2 A)
- ZBTB20 (zinc finger and BTB domain containing 20)
- WAC (WW domain containing adaptor with coiled-coil)
- EHMT1 (euchromatic histone lysine methyltransferase 1)
- MKRN3-AS1 (MKRN3 antisense RNA 1)
- ABCC8 (ATP binding cassette subfamily C member 8)
- DCHS1 (dachsous cadherin-related 1)
- SC5D (sterol-C5-desaturase)
- DVL3 (dishevelled segment polarity protein 3)
- SNORD115-1 (small nucleolar RNA, C/D box 115-1)
- PWAR1 (Prader Willi/Angelman region RNA 1)
- PHF21A (PHD finger protein 21A)
- CHRNG (cholinergic receptor nicotinic gamma subunit)
- RAD21 (RAD21 cohesin complex component)
- DVL1 (dishevelled segment polarity protein 1)
- SNHG14 (small nucleolar RNA host gene 14)
- SNRPN (small nuclear ribonucleoprotein polypeptide N)
- PIGT (phosphatidylinositol glycan anchor biosynthesis class T)

Set: Downturned corners of mouth
